GO term: U2-type precatalytic spliceosome
Species: Bos taurus
Database: Gene Ontology annotations
Description: A spliceosomal complex that is formed by the recruitment of the preassembled U4/U6.U5 tri-snRNP to the prespliceosome. Although all 5 snRNPs are present, the precatalytic spliceosome is catalytically inactive. The precatalytic spliceosome includes many proteins in addition to those found in the U1, U2 and U4/U6.U5 snRNPs.
Identifier: GO:0071005
Synonyms: major precatalytic spliceosome
Parent terms: is a U2-type spliceosomal complex; is a precatalytic spliceosome
Aspect: cellular component
Evidence codes: IEA electronic annotation; ISS sequence or structural similarity

Genes annotated directly (3):
- SMU1 (SMU1 DNA replication regulator and spliceosomal factor): part of, IEA; ISS
- SNRPB (small nuclear ribonucleoprotein polypeptides B and B1): part of, IEA; ISS
- SF3A2 (splicing factor 3a subunit 2): part of, IEA; ISS

Genes annotated directly: part of, IEA (11):
SART1 SNIP1 SF3B2 SNRPB2 BUD13 DHX16 SNRNP200 WBP4 PRPF31 LSM7 PRPF4

Genes annotated directly: part of, ISS; IEA (8):
- EFTUD2 (elongation factor Tu GTP binding domain containing 2)
- LSM4 (LSM4 homolog, U6 small nuclear RNA and mRNA degradation associated)
- MFAP1 (microfibril associated protein 1)
- PRPF38A (pre-mRNA processing factor 38A)
- SF3A1 (splicing factor 3a subunit 1)
- SF3B3 (splicing factor 3b subunit 3)
- SF3B5 (splicing factor 3b subunit 5)
- SNRPD2 (small nuclear ribonucleoprotein D2 polypeptide)

Genes annotated directly: part of, ISS (12):
- CWC27 (CWC27 spliceosome associated cyclophilin)
- LSM3 (LSM3 homolog, U6 small nuclear RNA and mRNA degradation associated)
- LSM5 (LSM5 homolog, U6 small nuclear RNA and mRNA degradation associated)
- LSM8 (LSM8 homolog, U6 small nuclear RNA associated)
- MAGOHB (mago homolog B, exon junction complex subunit)
- PRPF6 (pre-mRNA processing factor 6)
- RNF113A (ring finger protein 113A)
- SNRPD1 (small nuclear ribonucleoprotein D1 polypeptide)
- SNRPE (small nuclear ribonucleoprotein polypeptide E)
- SNRPF (small nuclear ribonucleoprotein polypeptide F)
- SNRPG (small nuclear ribonucleoprotein polypeptide G)
- SNU13 (small nuclear ribonucleoprotein 13)
